Set: abnormal circulating potassium level
Species: Mus musculus (genes given as human orthologs)
Database: Harmonizome dataset MPO Gene-Phenotype Associations
Description: anomalous concentration in the blood of this alkaline metallic element, the most abundant intracellular ion; anomalies in the extracellular (circulating) concentration have important implications for the function of excitable tissues, such as nerve and muscle (Mammalian Phenotype Ontology, MP_0002668)
Link: http://www.informatics.jax.org/searches/Phat.cgi?id=MP:0002668
Set type: phenotype
Association: gene-phenotype associations from phenotyping studies of knockout mice
Measurement: association by various assays depending on phenotype

Genes (46):
WWOX, SCNN1B, FPGS, HNF4A, UMOD, KCNJ12, MYBPC3, LIX1L, MC2R, TXNIP, PDE6B, AR, HSD11B2, CYP11B2, USH1C, ARRB2, STK39, BSND, NR3C2, WNK4, CLN3, REN, RHCG, TGFB1, SCNN1G,
ZBTB20, CYP11B1, ATP12A, PHEX, PIK3C2A, CASQ2, BABAM2, PHTF2, ATP6V0A4, POU3F3, FXYD4, CYB561, IFT20, CYFIP2, NEDD4L, SLC26A3, SECISBP2, RYR1, LOC102723475, KEL, CYP11A1
